TNKS2
Homo sapiens, miEAA, NPInter mature

microRNAs (136):
hsa-miR-1-3p, hsa-miR-100-3p, hsa-miR-106a-3p, hsa-miR-106b-3p, hsa-miR-1179, hsa-miR-1183, hsa-miR-1202, hsa-miR-1208, hsa-miR-1238-3p, hsa-miR-1246, hsa-miR-125b-2-3p, hsa-miR-126-3p, hsa-miR-127-3p, hsa-miR-1297, hsa-miR-1323, hsa-miR-1324, hsa-miR-138-1-3p, hsa-miR-138-2-3p, hsa-miR-141-3p, hsa-miR-142-3p, hsa-miR-144-3p, hsa-miR-148b-3p, hsa-miR-150-3p, hsa-miR-17-3p, hsa-miR-183-3p,
hsa-miR-185-3p, hsa-miR-186-3p, hsa-miR-1912-3p, hsa-miR-200a-3p, hsa-miR-206, hsa-miR-20a-3p, hsa-miR-20b-3p, hsa-miR-21-3p, hsa-miR-2110, hsa-miR-22-3p, hsa-miR-221-3p, hsa-miR-222-3p, hsa-miR-26a-2-3p, hsa-miR-26b-3p, hsa-miR-297, hsa-miR-302a-3p, hsa-miR-302b-3p, hsa-miR-302c-3p, hsa-miR-302d-3p, hsa-miR-302e, hsa-miR-3065-3p, hsa-miR-30e-3p, hsa-miR-31-5p, hsa-miR-3130-3p, hsa-miR-3143,
hsa-miR-3148, hsa-miR-3156-5p, hsa-miR-3160-3p, hsa-miR-3163, hsa-miR-3171, hsa-miR-3174, hsa-miR-3199, hsa-miR-32-3p, hsa-miR-320a-3p, hsa-miR-320b, hsa-miR-320c, hsa-miR-320d, hsa-miR-323a-3p, hsa-miR-340-3p, hsa-miR-372-3p, hsa-miR-373-3p, hsa-miR-374a-3p, hsa-miR-374b-3p, hsa-miR-379-3p, hsa-miR-4298, hsa-miR-4300, hsa-miR-4306, hsa-miR-4310, hsa-miR-4311, hsa-miR-4329,
hsa-miR-4429, hsa-miR-4465, hsa-miR-452-3p, hsa-miR-454-3p, hsa-miR-486-3p, hsa-miR-490-3p, hsa-miR-493-3p, hsa-miR-495-3p, hsa-miR-498-5p, hsa-miR-505-3p, hsa-miR-512-3p, hsa-miR-513a-3p, hsa-miR-513b-5p, hsa-miR-516b-3p, hsa-miR-519d-3p, hsa-miR-520a-3p, hsa-miR-520b-3p, hsa-miR-520c-3p, hsa-miR-520d-3p, hsa-miR-520e-3p, hsa-miR-520f-3p, hsa-miR-521, hsa-miR-526b-3p, hsa-miR-548a-5p, hsa-miR-548b-3p,
hsa-miR-548c-3p, hsa-miR-548d-3p, hsa-miR-548h-5p, hsa-miR-548i, hsa-miR-548j-5p, hsa-miR-548l, hsa-miR-548m, hsa-miR-548n, hsa-miR-548o-3p, hsa-miR-548w, hsa-miR-549a-3p, hsa-miR-559, hsa-miR-5590-3p, hsa-miR-561-3p, hsa-miR-562, hsa-miR-570-3p, hsa-miR-577, hsa-miR-582-3p, hsa-miR-593-3p, hsa-miR-603, hsa-miR-613, hsa-miR-618, hsa-miR-619-3p, hsa-miR-628-3p, hsa-miR-630,
hsa-miR-631, hsa-miR-633, hsa-miR-649, hsa-miR-664a-3p, hsa-miR-7-1-3p, hsa-miR-7-2-3p, hsa-miR-873-5p, hsa-miR-888-3p, hsa-miR-9-3p, hsa-miR-920, hsa-miR-93-3p
